Organism: Homo sapiens
Source: Probes & Drugs

Targets (5):
- ALDH1A1 (aldehyde dehydrogenase 1 family member A1): biochemical pActivity 4.41
- ALOX15 (arachidonate 15-lipoxygenase): biochemical pActivity 4.8
- FFP: biochemical pActivity 5.25
- KMT2A (lysine methyltransferase 2A): biochemical pActivity 4.4
- MEN1 (menin 1): biochemical pActivity 4.4

Compound: PD071389
